Organism: Saccharomyces cerevisiae S288C
Source: Gene Ontology annotations
Aspect: cellular component
Evidence codes: IDA direct assay; IEA electronic annotation; IMP mutant phenotype

Genes annotated directly (6):
- AIM44 (Aim44p): located in, IDA PMID:30341817
- DMA2 (ubiquitin-conjugating protein DMA2): located in, IMP PMID:23442799
- NBA1 (Nba1p): located in, IDA PMID:30341817
- NIS1 (Nis1p): located in, IDA PMID:30341817
- RGA1 (GTPase-activating protein RGA1): located in, IDA PMID:18166650; IEA
- RGA2 (GTPase-activating protein RGA2): located in, IDA PMID:18166650; IEA

GO term: cellular bud neck split septin rings
Two separate septin rings that are formed from the septin collar at the time of cytokinesis in cells that divide by budding. These two rings are thought to delineate a special compartment in which factors involved in cytokinesis are concentrated.
Identifier: GO:0032177
Parent terms: is a cellular bud neck septin structure; is a cleavage apparatus septin structure; is a split septin rings
